# leg muscle motor neuron

Organism: Drosophila melanogaster
Source: FlyBase phenotype annotations (phenotypic class, or the anatomical structure affected)

Any motor neuron (FBbt:00005123) that sends synaptic output to some muscle cell of adult leg muscle (FBbt:00053106).

Genes whose perturbation gives this phenotype (1):
- alphaCOP (Coat Protein (coatomer) alpha): αCOP<2750> (adult stage) PMID:37498742

Further genes annotated to more specific terms (3):
ben hiw Svip

Identifier: FBbt:00049568
Parent terms: is a adult motor neuron; is a adult VNC neuron
Child terms with annotated genes: mesothoracic leg muscle motor neuron (3); extracoxal trochanter depressor muscle motor neuron (3)
